Disease: autosomal recessive intellectual developmental disorder 44
Species: Rattus norvegicus
Database: Alliance of Genome Resources disease annotations
Description: An autosomal recessive intellectual developmental disorder that has material basis in homozygous mutation in the METTL23 gene on chromosome 17q25.
Identifier: DOID:0081208
Synonyms: INTELLECTUAL DISABILITY, AUTOSOMAL RECESSIVE 44; mental retardation, autosomal recessive 44; METTL23-RELATED CONDITION; MRT44
Parent terms: is a autosomal recessive intellectual developmental disorder
Evidence codes: IEA electronic annotation

Associated genes (1):
- Mettl23 (methyltransferase 23, arginine): implicated via orthology, IEA based on METTL23 (Hsa)
